MECOM (MDS1 and EVI1 complex locus)
Homo sapiens, RegNetwork

Targets (11):
CREBBP, CTBP1, CTBP2, HDAC1, HDAC2, HDAC4, KAT2B, MAPK10, MAPK8, MAPK9, SMAD3
